Organism: Nakaseomyces glabratus CBS 138
Source: Gene Ontology annotations
Aspect: biological process
Evidence codes: IEA electronic annotation; IMP mutant phenotype

Genes annotated directly (1):
- HAP1A: acts upstream of or within, IMP PMID:35050001; IEA

Genes annotated directly: acts upstream of or within, IEA (53):
CAGL0A00583g, CAGL0B04125g, CAGL0D02904g, CAGL0D06160g, CAGL0E02453g, CAGL0E02805g, CAGL0E05434g, CAGL0E05478g, CAGL0E05500g, CAGL0F00561g, CAGL0F02519g, CAGL0F02673g, CAGL0F06743g, CAGL0G04059g, CAGL0G05874g, CAGL0G08844g, CAGL0G09757g, CAGL0G10043g, CAGL0G10109g, CAGL0H03509g, CAGL0H04213g, CAGL0H08415g, CAGL0I00968g, CAGL0I07799g, CAGL0J00869g,
CAGL0J01848g, CAGL0J02420g, CAGL0J04070g, CAGL0J07766g, CAGL0J10934g, CAGL0K02343g, CAGL0K05115g, CAGL0K12628g, CAGL0L02799g, CAGL0L02849g, CAGL0L03025g, CAGL0L03872g, CAGL0L09691g, CAGL0L11660g, CAGL0M00594g, CAGL0M03025g, CAGL0M10285g, CAGL0M11440g, HAL9, HAP1B, INO80, PDR1, RPB1, RPB2, SEF1,
STB5, TOG1, ZCF15

Further genes annotated to more specific terms (45):
ADA3, AMT1, CAGL0A00803g, CAGL0A02695g, CAGL0A03630g, CAGL0D03410g, CAGL0E00935g, CAGL0E01397g, CAGL0E02893g, CAGL0F07249g, CAGL0F07381g, CAGL0F08151g, CAGL0G01584g, CAGL0G06974g, CAGL0G09317g, CAGL0G10021g, CAGL0H04411g, CAGL0H04697g, CAGL0H04829g, CAGL0H10318g, CAGL0I03630g, CAGL0I04400g, CAGL0I06006g, CAGL0I06688g, CAGL0J05698g,
CAGL0J06842g, CAGL0J07106g, CAGL0J07414g, CAGL0J09878g, CAGL0J11726g, CAGL0J11792g, CAGL0K01969g, CAGL0K04543g, CAGL0K07964g, CAGL0L02057g, CAGL0L04774g, CAGL0L08250g, CAGL0M03487g, CAGL0M05005g, CAGL0M05203g, CAGL0M05863g, CAGL0M11264g, CHD1, GCN5, SNF2

GO term: DNA-templated transcription
The synthesis of an RNA transcript from a DNA template.
Identifier: GO:0006351
Synonyms: DNA-dependent transcription; transcription, DNA-dependent; transcription, DNA-templated
Parent terms: is a RNA biosynthetic process; part of gene expression
Child terms with annotated genes: DNA-templated transcription initiation (44); DNA-templated transcription termination (5); DNA-templated transcription elongation (4); transcription by RNA polymerase I (8); transcription by RNA polymerase II (30); transcription by RNA polymerase III (16); mitochondrial transcription (1)
